GO term: deoxyinosine catabolic process
Species: Danio rerio
Database: Gene Ontology annotations
Description: The chemical reactions and pathways resulting in the breakdown of deoxyinosine, hypoxanthine deoxyriboside.
Identifier: GO:0006149
Synonyms: deoxyinosine breakdown; deoxyinosine catabolism; deoxyinosine degradation
Parent terms: is a deoxyinosine metabolic process; is a 2'-deoxyribonucleoside catabolic process; is a purine deoxyribonucleoside catabolic process
Aspect: biological process
Evidence codes: IBA biological aspect of ancestor

Genes annotated directly (1):
- pnp6 (purine nucleoside phosphorylase 6): involved in, IBA
